GO term: adult heart development
Species: Homo sapiens
Database: Gene Ontology annotations
Description: The process whose specific outcome is the progression of the adult heart over time, from its formation to the mature structure.
Identifier: GO:0007512
Parent terms: is a heart development
Aspect: biological process
Evidence codes: IBA biological aspect of ancestor; IEA electronic annotation; IEP expression pattern; IMP mutant phenotype; ISS sequence or structural similarity; NAS non-traceable author statement

Genes annotated directly (10):
- APELA (apelin receptor early endogenous ligand): involved in, ISS
- APLNR (apelin receptor): involved in, IEA
- BMP10 (bone morphogenetic protein 10): involved in, IEA; ISS PMID:10072785
- HAND2 (heart and neural crest derivatives expressed 2): involved in, IEP PMID:9878849
- MEF2D (myocyte enhancer factor 2D): involved in, IEP PMID:10458488
- MYH6 (myosin heavy chain 6): involved in, IMP PMID:15735645; IMP PMID:15998695
- MYH7 (myosin heavy chain 7): involved in, IMP PMID:15856146; IBA
- NKX2-5 (NK2 homeobox 5): involved in, IMP PMID:9651244
- SCUBE1 (signal peptide, CUB domain and EGF like domain containing 1): involved in, NAS PMID:12270931
- TCAP (titin-cap): involved in, IMP PMID:9817758; IEA
